microRNA set: CACUL1
Species: Homo sapiens
Database: miEAA, NPInter precursor

microRNAs (3):
- hsa-mir-181c
- hsa-mir-181d
- hsa-mir-421
